Term: focal adhesion
Species: Homo sapiens
Database: COMPARTMENTS (Jensen lab), experiments channel; confidence from 1 to 5
Description: A cell-substrate junction that anchors the cell to the extracellular matrix and that forms a point of termination of actin filaments. In insects focal adhesion has also been referred to as hemi-adherens junction (HAJ).
Identifier: GO:0005925
Synonyms: connecting hemi-adherens junction; focal contact; HAJ; hemi-adherens junction
Parent terms: is a cell-substrate junction
Aspect: cellular component

Genes annotated directly: confidence 1, HPA (64):
UBOX5, TRIP6, MYH7, DLGAP4, ZNF277, DCAF6, ERC1, LRRC7, ZNF185, RTN4R, ITGB1, KDM4B, ARHGAP4, PDLIM5, TMEM53, USP40, COP1, SORBS3, MYH6, PPFIA1, ARAP2, AMDHD1, GPBP1L1, RPL18A, TGFB1I1,
REXO2, F13A1, AATF, AFAP1, TRAFD1, ILK, AJM1, GCLM, ARL2, LIG4, RAET1E, BCAR1, ABCB4, TAS2R42, SDC1, PRAG1, ZBTB8A, PNMA1, TES, ATP6V0A2, N4BP2, LMLN, BSPRY, SORBS1, FERMT2,
NUP214, HSH2D, PRICKLE1, ASCC2, PARVA, SENP1, SLC4A7, TADA1, FCHSD2, TNC, C21orf58, FAM222A, GRK5, MYO5A

Genes annotated directly: confidence 2, HPA (60):
- FAF1 (Fas associated factor 1)
- ARL14EP (ARF like GTPase 14 effector protein)
- CARD6 (caspase recruitment domain family member 6)
- SNX32 (sorting nexin 32)
- PLAAT1 (phospholipase A and acyltransferase 1)
- KIF22 (kinesin family member 22)
- GLRX3 (glutaredoxin 3)
- CCDC18 (coiled-coil domain containing 18)
- IGFLR1 (IGF like family receptor 1)
- NAV1 (neuron navigator 1)
- IRF2 (interferon regulatory factor 2)
- CDH1 (cadherin 1)
- GIT1 (GIT ArfGAP 1)
- C2CD4B (C2 calcium dependent domain containing 4B)
- LASP1 (LIM and SH3 protein 1)
- SRP68 (signal recognition particle 68)
- TLN1 (talin 1)
- PEAK1 (pseudopodium enriched atypical kinase 1)
- TIMCC (TIM double twin CX3C motif chaperone)
- TRIM71 (tripartite motif containing 71)
- ZYX (zyxin)
- LIMA1 (LIM domain and actin binding 1)
- RASAL2 (RAS protein activator like 2)
- MISP (mitotic spindle positioning)
- TEKT2 (tektin 2)
- PLEC (plectin)
- EBAG9 (estrogen receptor binding site associated antigen 9)
- PTK2 (protein tyrosine kinase 2)
- EIF2B2 (eukaryotic translation initiation factor 2B subunit beta)
- C11orf96 (chromosome 11 open reading frame 96)
- TNS3 (tensin 3)
- ABCB1 (ATP binding cassette subfamily B member 1)
- TLN2 (talin 2)
- PDLIM7 (PDZ and LIM domain 7)
- PWWP2A (PWWP domain containing 2A)
- HENMT1 (HEN methyltransferase 1)
- SMIM11B
- LRRC14 (leucine rich repeat containing 14)
- RELN (reelin)
- LRCH4 (leucine rich repeats and calponin homology domain containing 4)
- LPP (LIM domain containing preferred translocation partner in lipoma)
- TUT7 (terminal uridylyl transferase 7)
- TATDN3 (TatD DNase domain containing 3)
- SIKE1 (suppressor of IKBKE 1)
- VASP (vasodilator stimulated phosphoprotein)
- FCMR (Fc mu receptor)
- FBXO28 (F-box protein 28)
- CORO2B (coronin 2B)
- CNTD1 (cyclin N-terminal domain containing 1)
- CCND3 (cyclin D3)
- FHL2 (four and a half LIM domains 2)
- METTL27 (methyltransferase like 27)
- EXD3 (exonuclease 3'-5' domain containing 3)
- PXN (paxillin)
- AHDC1 (AT-hook DNA binding motif containing 1)
- GPATCH2 (G-patch domain containing 2)
- TRPC7 (transient receptor potential cation channel subfamily C member 7)
- ENAH (ENAH actin regulator)
- ITGAV (integrin subunit alpha V)
- DENND1C (DENN domain containing 1C)
